Organism: Homo sapiens
Source: ChEA3 tissue library, muscle
Content: genes co-expressed with the factor in samples of this tissue

Co-expressed genes (299):
ACAN, COXFA4L2, COL8A1, NTN4, WWP2, HAPLN3, C1DP5, SCN3A, COL5A3, TRPC6, FTCD, ANO3, ERMN, RP1-152L7.5, BST1, NOTCH3, NRXN3, HOXD1, TINAGL1, SCN9A, PLXND1, SGIP1, H1-8, TP53I11, MFGE8,
OLFM2, LOXL2, SCUBE3, ATP10A, RP11-748H22.1, IGFBP7, ABHD4, CALD1, SDC2, ACTA2, RP11-505P4.5, ARMS2, F2R, IRAG1, PDGFRB, ADA, EFHD1, FOXS1, ELN, COL4A1, HLA-B, CYTH3, PLPPR4, PPP1R14A, DSTN,
RP11-548K12.7, YWHAH, ADGRE5, ARSJ, SUSD2, AP000351.3, RP11-798K23.5, ADAMTS7, PGAM1P5, FAM43A, TRAF5, OR2W3, DEGS1, PKD2, TMEM130, MICAL2, VSTM5, LRRC32, MGLL, LASP1, COTL1P1, RGS7, AHRR, TAGLN, FARP1,
MYO1B, EHD2, FADS2, PDLIM2, SERTAD4, CYP1B1, TRAM2, DIPK1A, AC008268.2, SGMS2, CLK3P2, HCG9P5, KRT87P, ALKAL1, ACTN4, RRAS, SPARC, RP11-288G3.4, ARL4C, IL17RE, BMP1, CAV2, ARHGEF17, CAVIN1, QPCT,
PEAR1, MYH9, NXPH4, NTF3, OXTR, SEPTIN11, ARHGAP17, PHETA2, TGM1, RP11-109L13.1, GALNT5, SH3BGRL, UNC93B3, ADRA1D, ADAMTS15, TES, SLC45A1, ELF4, ITGA1, ATP6V0E1P4, RAB30, NDST1, DKK3, GLIS2, NPTN,
CD151, C2CD2, SSH1, SLC1A1, SLC39A13, COL4A2, FERMT2, NLRP1, CYB5R3, SFXN3, FSTL1, FBLIM1, EPAS1, LPIN2, BGN, ADAMTS2, CALHM5, MYOF, SERINC2, OR2L2, ASPN, CSRP1, GZMK, TRAM1, CTIF,
OR10Q1, MYO1C, ECM2, PHYHIP, CTD-2045M21.1, PTP4A2P1, MFRP, SNTB1, AXL, C11orf24, AEBP1, HMGN1P9, TPD52L2, COBLL1, ILK, NIPAL3, ACTN1, OR52E3P, SORBS3, GNA12, STAT1, RP11-812E19.10, JAG1, GALNT18, DAP,
DENND2B, FCHSD1, RP11-456N14.6, PCK2, TMEM119, PRSS23, MICB, GAS6, NR2F2, ZYX, UBE2Q2P4Y, UBE2Q2P5Y, SEPTIN8, TAS2R1, SIDT2, RP11-420L9.2, ATP8B1, TUFT1, EHD1, LPCAT2, DGKA, PXDC1, PEA15, PGRMC2, RHOA,
CABP1, C1orf198, OR51A9P, TGFB1I1, OR2AK2, HLA-C, FMN2, SLC6A9, CCDC190, TBC1D9B, VAMP7, AC009336.19, ELOVL5, MAMLD1, CD46, LRRC71, RP11-115L11.1, CTD-2228K2.1, RPS15AP36, SV2A, STX12, COL6A1, GNG12, PABPC1P7, OR7E36P,
CALHM2, PRSS12, PRMT2, ECM1, COL1A2, TMEM47, SYT11, RP2, MCAM, TAGLN2, VCL, GPAT2, HPS1, TTC7A, GRK5, EPB41L2, MYL9, TNFSF15, KIRREL3, CABCOCO1, OR6R1P, C12orf75, MSRB3, PARVA, SPSB1,
SYT16, CAP1, C9orf50, TM4SF1, NAGLU, PTMS, MDGA1, AC092162.2, CCDC81, AIDA, STK38, GORASP2, RP11-673E1.3, E2F7, CAMKK2, GPR21, KCTD20, AC108463.2, PPIAL4C, STX2, NT5CP2, JAZF1, NAALADL1, CRIM1, SLC25A1,
FAS, SLC44A2, HGSNAT, CCDC50, PML, PSAT1, SLC17A9, CYTIP, GSTA10P, RP5-1128N12.2, OR2L1P, SLC16A13, OR5B12, ARHGAP29, RP11-182J1.11, CORO1C, SYTL2, SNX33, RSU1, NFATC4, SYDE1, GLRB, RP11-488L18.6, ANKRD13A

Transcription factor: FOXE1 (forkhead box E1)
